Set: GOBP_RESPONSE_TO_CISPLATIN
Species: Mus musculus
Database: MSigDB 2026.2.Mm, GO biological process
Description: response to cisplatin
Exact source: GO:0072718

Members (9):
- Abcc2 (ATP-binding cassette, sub-family C member 2)
- Bok (BCL2-related ovarian killer)
- Ddx11 (DEAD/H box helicase 11)
- Hmox1 (heme oxygenase 1)
- Nfkbiz (nuclear factor of kappa light polypeptide gene enhancer in B cells inhibitor, zeta)
- Rad51 (RAD51 recombinase)
- Slc31a1 (solute carrier family 31, member 1)
- Timeless (timeless circadian clock 1)
- Xpc (xeroderma pigmentosum, complementation group C)
